Organism: Homo sapiens
Source: ChEA3 tissue library, endocrine glands
Content: genes co-expressed with the factor in samples of this tissue

Co-expressed genes (300):
QSOX2, DDX20, NEMP1, M6PR, HNRNPK, ARL8B, SEC61A2, LIN54, FUBP1, ZNF441, ZNF146, RP11-767N6.2, CHD8, SYNJ1, KPNA4, NUP153, NUP58, GATAD2B, ARL5B, CELF1, ARL13B, SENP1, SCYL2, RRN3, MED1,
AGFG1, RLF, ZBTB11, ZNF35, ATAD2, BRAF, RBM12, ETF1, ZNF627, PLAGL2, DDX6, MFAP3, CCNT1, XRCC3, KYAT1, TET3, HEXB, PLEKHF2, VEZF1, TMEM38B, ZNF300, PPP2R2A, YTHDF2, POLA1, ATF6,
ATP6V1B2, SET, TAF5, E2F3, SART3, HECTD2, ZNF654, CCNT2, HEATR1, ANKRD17, ZNF473, BLZF1, CLTC, C4orf46, SLC35A2, RBM27, PPT1, SHOX2, HMGB1P14, MAPRE1, RNF114, RASAL2, NUFIP2, YES1, TNPO2,
ODC1, OCLM, USPL1, MYSM1, SRFBP1, TEX10, ZFYVE1, ZNF700, DZIP1L, RAD23B, ELL, TXLNG, GAPVD1, TUFT1, KDM6A, SLC3A2, ATXN1L, ZNF484, TMBIM6, UBQLN1, GNG12, GEM, YWHAZ, AC004951.5, RPRD1B,
XPO6, DMRTA1, ATP6V1H, ZNF136, SOCS4, LAMP2, DTL, CDK2, PEA15, RBM15, MXD1, CTBP2P8, ZNF649, SON, ZBTB34, PPP1R15A, SFPQ, FANCB, PVR, PLD6, BTBD1, ZKSCAN8, DOHH, CHD1, RBM24,
BAZ1B, CNTRL, HASPIN, ATG14, ALKBH1, SLK, RAD18, RCOR1, MTND4P32, NEU1, OGA, RBL1, RP11-45M22.4, AC006539.3, RPL7AP65, MEX3C, WDR49, ZNF292, MTCL3, TRMT61A, RPL4P6, ZNF367, USP12, GPR3, RP4-814D15.1,
MOB1A, SAR1A, LIG4, TSC1, RP11-393I2.2, AFTPH, UTP20, DYRK3, PUM1, PPP1R12A, LCORL, ZNF138, MMGT1, PPRC1, SCAF8, HNRNPCP7, CCDC93, ZSCAN20, RPL23AP30, ASH1L, ADAM20, MTPN, FERP1, KCTD7, FERMT2,
KLHL11, CTD-2540L5.9, ZNF317, TICRR, ILRUN, ZNF670, PRPF39, WAC, RPL12P24, TAF9, RPL21P121, ZNF887P, SEC16A, ADAM11, KBTBD11-OT1, CCDC186, KIF24, TOPORS, YWHAG, GAS2L3, FBXO28, USP1, UFM1, RP11-673E1.3, TIPARP,
TP53BP1, TOP3A, UBXN7, ARHGAP5, CDC25A, AC007279.2, MCM7, RP11-392O18.2, CH507-236L23.2, CH507-338C24.2, KMT5A, PPP1R15B, FZD6, E2F1, B3GNT5, PSEN1, ADNP2, SRPK2, PWWP2A, MASTL, UBR4, RNGTT, CWC22, GLA, SDCBP,
POU5F1P4, MAP3K19, TBC1D22B, ULBP3, ARRDC4, FAM111B, ZNF878, YBX1, NCAPG2, MARCHF7, CD164, ZNF695, PREPL, KLF10, ERCC6L, RALGAPA1P1, RP11-1070B7.3, LARP1B, NFIL3, EIF4H, ZNF207, ERBIN, ZNF804A, POU2F1, CKS1BP3,
BRAP, ZNF625-ZNF20, PI4K2A, MTND5P26, KDM5C, ATP6V0D1, POM121, RRAGD, RP11-320L11.2, CHRM4, ZNF433, HACD2, AC006486.9, ZNF324, PHF8, SLC39A14, TRPM7, PLK4, NOP9, LEMD3, CDC23, ZBTB6, UHMK1, SPAG9, GBA1,
SLC19A2, URB2, ASCC3, PPM1D, TXNL4B, ACTG1, LGALS8, AMD1, CFHR3, ZNF782, GS1-124K5.12, PRPS1P2, RBM19, IPO11, DUTP2, SGPP1, TCF24, ELF4, IFRD1, DDX47, RABGEF1, CLDND1, CXADR, CAVIN1, RP11-18B3.2

Transcription factor: NFYA (nuclear transcription factor Y subunit alpha)
